Disease: spinocerebellar ataxia 17
Species: Mus musculus
Database: Alliance of Genome Resources disease annotations
Description: An autosomal dominant cerebellar ataxia that is characterized by chorea, dementia, dystonia, spasiticity and seizure, has material basis in CAG repeat expansion in the TBP gene.
Identifier: DOID:0050967
Synonyms: cerebelloparenchymal disorder II; CPD2; CPD, late-onset recessive type; HDL4; Huntington's Disease-Like 4; Huntington Disease-Like 4
Parent terms: is a digenic disease; is a autosomal dominant cerebellar ataxia; is a olivopontocerebellar atrophy
Evidence codes: IEA electronic annotation; TAS traceable author statement

Associated genes (3):
- Tbpl2 (TATA box binding protein like 2): implicated via orthology, IEA based on SPT15 (Sce)
- Tbp (TATA box binding protein): implicated, TAS (Tbp<tm1Xjl>) PMID:24462098 | implicated via orthology, IEA based on SPT15 (Sce), TBP (Hsa)
- Tbpl1 (TATA box binding protein-like 1): implicated via orthology, IEA based on SPT15 (Sce)
